Organism: Mus musculus
Source: Enrichr library Allen Brain Atlas
Set type: genes expressed above or below the brain average in a brain structure
Resource: http://www.brain-map.org/

Up-regulated or higher (301):
Abca4 Abca9 Acaa2 Acacb Acad8 Acadsb Ace Adam12 Adap2 Adcy5 ADH1C Adora2a Afp Ak7 Alpl Ano1 Ano2 Apold1 Aqp1 Arfip1 Arhgap10 Arhgap25 Arhgap42 B2m Bcl11b
Bhlhb9 Bmp2k C12ORF66 C17ORF99 C19ORF57 C1ORF115 C1ORF192 C20ORF96 C21ORF62 C2ORF40 C2ORF61 Ca9 Cab39l Capsl Catsperg2 Ccdc157 CCDC169-SOHLH2 Ccdc180 Ccna2 Ccnd2 Cd300e Cd63 Cd9 Cd93 Cdh26
Cdhr4 Cemip2 Cep70 Cfap100 Cfap65 Cfh Chmp1b Chst10 Ckap2 Cldn1 Cldn2 Clec4d Clec5a Clic4 Cnn3 Cntln Col15a1 Col23a1 Col4a4 Col6a1 Col6a6 Col8a1 Col8a2 Col9a3 Cotl1
Cox16 Cox18 Cpne5 Cpne8 Crhr2 Crybg3 Csn2 Ctsc Ctsz Cxcl12 Cxcl5 Cxcr4 Cyld Dbi Dgkb Diaph1 Dlx2 Dlx6 Dnaaf4 Dnajc3 Dnali1 Dock10 Drc11 Drd1 Dscc1
Duox1 DUSP13 Dynlrb2 Edn1 Efs Elovl7 Eml3 Enkur Ephx2 Ezr F13a1 F5 Fam117a Fam3b Ffar2 Fhad1 Folr1 Fzd4 Gal3st2 Galnt13 Gcnt3 Ggh Glp1r Gm2a Gnal
Gnat3 Got1l1 Gpc3 Gphn Gpr6 Gpr83 Gpr88 Gprin3 Gpx8 Grk5 Gulp1 Gzma Hmmr Hnrnph3 Hpgd Hsf5 Htr1b Hydin Iah1 Id4 Idh2 Il10ra Iqcg Itga5 Ivns1abp
Izumo1 Kcnip2 Kcnj2 Kif9 Kl Lgals3bp LGALS9B Limd1 Lmnb1 Lrp2 Lrrc36 Lrrk2 Magel2 Man1a Map3k1 Mapk15 Matn2 Mfrp Mki67 Mmp14 Mmut Morn2 Mov10l1 Moxd1 Musk
Myo10 Myo5b Myo7a Naaa Nanos3 Necab2 Nhs Nlrc5 Nlrp12 Notch2 Nxn Oca2 Odad1 Odad4 Or4n5 Or51i1 Or6n1 Palmd Pbld1 Pbxip1 Pcdhgb7 Pcolce Pcolce2 Pde10a Pdlim4
Pdyn Pex7 Phactr2 Pim3 Pitpnm3 Pla2g4f Plekhg2 Pltp Pnp Pnrc2 Postn Prc1 Prelp Prlr Pgf Ptn Ptpdc1 Ptpn11 Rab8b Rarb Rarres2 Rasd2 Rbp1 Rdh5 Rerg
Rgs2 Rgs20 Rgs9 Rhpn1 Ric8b Ripor2 Rnasel RNASET2 Rptn Rrm2 Rspo1 S1pr1 Saxo4 Sema3b Slc1a7 Slc22a2 Slc24a5 Slc25a17 Slc35f4 Slc6a16 Slc6a20b Smpdl3a Smurf2 Sntb1 Sostdc1
Sowaha Sox4 Sp8 Spata13 Spata18 Spock3 Ssh1 St6galnac2 Stat5a Steap1 Steap4 Strn Sulf2 Surf6 Syt6 Tbc1d8 Thbs4 Tk1 Tm4sf1 TMEM110-MUSTN1 Tmem131l Tmem245 Tmem72 Tomm70a Tpd52l1
Traip Trhde Trpc4 Trpm3 Trpv4 Ttc21a Ttll8 Ttr Ubxn10 Unc13c Vcam1 Vim Vldlr Vwa3a Wdr86 Wfdc2 Wfdc9 Whrn Wnt16 Xpc Zbtb20 Zdhhc7 Zfp521 Zic1 Zic2
Zic5

Down-regulated or lower (300):
P4ha2, Atg2b, Slc6a8, Cep250, Pole3, Scn1b, KIAA0895, Optn, Gng3, C19ORF43, Ldhd, Pakap, Zfp691, Trappc2l, Trpc5, Rnf115, Pank4, Pdk3, Hdhd2, Gps2, Pgap4, Cops8, Fbrs, Pik3ap1, Dus1l,
Arid5b, Azin1, Mrps22, Apbb1, Slc38a12, Lrp3, Edf1, Brd9, Wnt1, Dgkq, Usp49, Hax1, Csdc2, Zfp346, Sec11c, Kif26b, Naa10, Nap1l3, Pycr3, Cct8, Alkbh6, Samd4, Idnk, Arl16, Kash5,
Fstl3, Tmem147, Gas1, Cox6b1, Apba1, Sc5d, Mrpl47, Mrps5, Zfp202, Tmed4, Col11a1, Fasn, St3gal3, Mfsd6, Rusc2, Flt3, Allc, Zfyve9, Kcnab3, Marchf2, Tmem143, Sncb, Gab3, C16ORF92, Mrpl51,
Lrrc49, Ppm1g, Zzef1, Slc20a1, Nxph4, Syn3, C14ORF37, Ciao1, C10ORF11, Herc2, Irgq, Tnk2, Amph, Vdac3, Mrps12, Dcdc2a, C1ORF233, Mastl, Sec24b, Ywhah, Agpat5, Pdgfa, Vapb, Vamp1, Mtf1,
Denr, Mafg, Prmt7, Patz1, Kcnk13, Fkbp3, C3ORF38, Depdc5, Atmin, Srp68, Ppip5k2, Csnk2b, Arl4c, Sack1h, Pcdhb16, Nfkbie, Csnk1g2, Ina, Plch2, C16ORF59, Lrrc24, Atpaf2, Bbs7, Abca5, Scrg1,
Ttc4, Arhgdig, Tasp1, Rara, Spock1, Wdr46, Stxbp1, Abcf1, Gtpbp2, Gng11, Clcn6, Nudcd3, Tmprss4, Adss1, Mmaa, Gja8, Aars1, Ndufb8, Snph, Fam98c, Tmem128, Mrps2, Ergic1, Tmem145, Dtx1,
Ccl19, Lysmd2, Ank1, Slx4, Ubr4, Svip, Kcnc2, Nudt9, Aoc2, Rbks, Crlf2, Chrna7, Mrpl1, Tbxas1, Traf7, Syt13, Sdr39u1, Cbr1, Tbc1d19, Mbnl3, Fbxo44, Mrps18b, Pqbp1, Stmn4, Slc35h1,
Pnpo, Poglut1, Sbsn, Olfm1, Ankrd16, Adgrl2, Ddx39a, Hdac5, Map4k2, Tspan9, Arhgef1, Slc38a7, Mysm1, Cox10, Rab9b, Coro6, Dync1i1, Galnt11, Rmnd1, Traf5, Ankrd34c, Irx1, Lonp2, Rin2, Arrdc1,
Vash1, Plcxd2, Rsrc1, Mrpl13, Pcdha12, Ntm, Ndrg3, Lman2, Dock9, Bend5, Tspan17, Hinfp, Anapc2, Cckar, Myo5a, Aurka, Tsc22d4, Ptdss2, Rpn1, Snap91, Lynx1, Hmox2, Tax1bp1, Sfn, Slc38a1,
Fam171a2, Ap1m1, Gpr137, Erbb2, Adamtsl2, Kcnip4, Gale, Gpr68, Smyd2, Slc5a1, Gpaa1, Golt1a, Tnfrsf12a, Nol3, Scnn1g, Zzz3, Apc2, Scyl1, Camk2g, Cds2, Hmbox1, M6pr, Abhd8, Irf9, Arl5a,
Arsa, C9ORF16, Cdk16, Ap4b1, Polr2b, Ccdc22, Wdr5b, Asah1, Ephb2, Coil, Ptgr2, Bfar, Dgcr2, Siglece, Klc2, Gpr75, Uap1, Tkfc, Gfpt2, Sdhaf3, Slbp, Spag1, Sms, Aplnr, Hgsnat,
Polr2m, Lpar3, Gfm2, Psmd4, Eml4, Ppp2r5e, Epm2a, Clasp2, Pcyt1b, Ppp2r2b, Tmem192, Plscr3, Akap10, Npr2, Proc, Ndufa8, Dnajc27, Cdk5, Stmn3, Utp6, Alg2, Inpp5e, Foxb1, Treml1, Mast1

Gene list: lateral septal nucleus, intermediate part, periventricular
